# Tryptophan catabolism leading to NAD production

Organism: Homo sapiens
Source: Harmonizome dataset WikiPathways Pathways 2024
Set type: pathway
Association: protein-pathway associations from curated pathways
Measurement: association by literature curation

Genes (16):
NMNAT2, AFMID, KYNU, NMRK1, KMO, NAMPT, NMNAT1, NADSYN1, NMRK2, NAPRT, NMNAT3, IDO1, QPRT, HAAO, TDO2, AADAT

Link: https://www.wikipathways.org/pathways/WP4210.html
